# ZNF528 (zinc finger protein 528)

Organism: Homo sapiens
Source: ChEA3 tissue library, lymphatic
Content: genes co-expressed with the factor in samples of this tissue

Co-expressed genes (300):
ZNF841, ZNF252P, ZNF737, CHD6, ZNF782, DDI2, ZNF678, AKAP10, SPG11, DTWD2, SECISBP2L, DMXL1, KRABD5, ZNF780A, CHML, ZNF91, ZNF736, ZNF829, GS1-124K5.2, COL19A1, ZNF780B, MLANA, ESCO1, SCAF8, RP11-255H23.2,
ZNF510, ZNF682, QTRT2, ZNF93, DISP1, ADNP, ZNF708, CTD-2245F17.3, CAPS2, ZNF880, ZNF726, ZNF320, BOD1L1, CCNJP2, ARID1B, CHD2, ZNF614, ZNF354C, ZNF441, SRD5A1, TUT4, ZNF621, DOP1A, DENND4A, C4orf36,
MYCBP2, ZNF493, RUNDC1, ZNF776, ZNF826P, ZNF208, HTN3, ZNF417, ZNF514, ZNF559-ZNF177, PPM1K, DOP1B, ZNF33BP1, TTC34, SLC9B1, BLOC1S6, ATP2B1, SETX, ZNF506, ASB16, ZBTB37, ZNF233, ZSCAN30, RSF1, CCDC125,
BRWD1, ZNF419, RP11-174F8.1, UBXN7, ZNF480, ZNF836, CCSER1, ZNF525, EFCAB13, NSFP1, ZNF573, SUDS3, BNIP3P24, ALG11, VPS13C, ZNF770, ZNF418, USP34, GPLD1, BPTF, ZNF107, TRANK1, SLC60A2, TLR6, TRPM7,
SIDT1, TUBB8P1, TMEM182, TBC1D5, LRRC37A4P, TASOR2, BNIP3P8, SCAF11, SON, PRR14L, ZNF268, JMJD1C, AFF4, ZNF740, ZNF606, ZNF835, ARFGEF1, DNAJC10, FRK, PGBD2, VPS13B, ZNF253, MFN1, ZNF484, TLR7,
ZDHHC21, RNF216P1, ZNF431, ZBTB24, CYP46A1, AP000769.1, TAMM41, BTBD6P1, CDC42EP3P1, TTC3, MAN1A2, NRDE2, TRAK1, KCNG4, USP46, ICOSLG, C5orf63, RUFY2, ZNF432, CPEB3, ZNF879, CARNS1, PBRM1, UBE3A, RGPD8,
BRD10, NPIPB4, CLCC1, AF224669.3, TPM3P9, ZNF616, PLEKHM3, LPAR5, ZNF37BP, TCEANC2, ZNF66, BDP1, PSPN, FCHSD2, CTC-559E9.13, CD2AP, IREB2, ATRX, KDM2B, NPHP1, SMC5, SLC35D4, GDAP2, SMG1, RYKP1,
KDM4C, RPAP2, ZNF623, ZNF14, ZNF860, RP11-497H16.5, STX7, RP11-313J2.1, SMG1P4, MS4A1, RPL31P20, DDX6, ASH1L, MORF4L1P1, RNF169, PRKCE, ERBIN, TSSK4, LMX1B, PARP15, AC011816.1, FAM228B, MPV17L, PATJ, FSCN2,
PAX5, CHD7, AC008565.1, RP1-315G1.1, JHY, PLD4, ZNF486, ZNG1A, ZFP3, ZNF329, UGT8, ZNF217, ZNF37A, DBT, FBXL4, STRBP, AKAP9, TUT7, ZNF670-ZNF695, MGA, MAGEA8, DENND4C, CYB5R5, ATOSA, NCOA3,
ZZZ3, CTD-2026D20.3, ZNF646, SPP2, DIP2B, ZNF799, RP11-40A7.2, USP9Y, SULT1B1, BIRC6, ZNF561, TBL1XR1, ATP9B, CTB-133G6.1, PTPN2P1, ATR, TRIP11, ZNF141, MKRN2OS, L2HGDH, ZSCAN23, BNIP3P25, SIMC1, EEF1A1P30, ADGRF3,
ATM, DNAJC16, OMA1, NUFIP2, CASP14, ZNF587P1, CYSLTR1, ZNF33A, ORC4, FAN1, KPNA5, TRIM33, YTHDC2, GIGYF2, TNRC6B, LEMD3, IPO8, MTAP, RALGAPB, TMLHE, BNIP3P26, DUSP8P5, TBC1D8B, ATF7IP, SLC26A2,
ACAP2, ZNF721, RP11-210N13.1, ZNF852, HOOK1, ZNF793, MRO, SIKE1, CCDC157, ZNF20, DCAF16, PCDHB11, ZNF814, XKR9, TRIM38, RP11-1264N5.1, RALYL, PHIP, LRRC37A2, ANKRD61, ICE2, AC073052.1, CDK19, MIDEAS, SKIL
